# physical disorder

Organism: Rattus norvegicus
Source: Alliance of Genome Resources disease annotations
Further genes annotated only to more specific terms: 1470
Evidence codes: IEA electronic annotation

A disease that has material basis in a genetic abnormality, error with embryonic development, infection or compromised intrauterine environment.

Associated genes (3):
- Bhlha9 (basic helix-loop-helix family, member a9): implicated via orthology, IEA based on BHLHA9 (Hsa)
- Bmp4 (bone morphogenetic protein 4): implicated via orthology, IEA based on Bmp4 (Mmu)
- Fgfr1 (Fibroblast growth factor receptor 1): implicated via orthology, IEA based on FGFR1 (Hsa)

Identifier: DOID:0080015
Synonyms: congenital disorder
Parent terms: is a disease
Child terms with annotated genes: congenital hypothyroidism (38); congenital stationary night blindness (16); visceral heterotaxy (45); congenital adrenal insufficiency (1); congenital muscular dystrophy (32); orofacial cleft (68); congenital generalized lipodystrophy (7); severe congenital neutropenia (15); primary congenital glaucoma (7); congenital bile acid synthesis defect (6); congenital intrinsic factor deficiency (1); congenital adrenal hyperplasia (16); spondyloepiphyseal dysplasia with congenital joint dislocations (1); renal-hepatic-pancreatic dysplasia (2); omphalocele (1); agnathia-otocephaly complex (3); congenital stromal corneal dystrophy (1); lethal congenital contracture syndrome (15); congenital chylothorax (2); congenital hereditary endothelial dystrophy of cornea (1); autosomal recessive congenital ichthyosis (27); congenital central hypoventilation syndrome (5); T-cell immunodeficiency, congenital alopecia, and nail dystrophy (1); congenital diarrhea (18); immune dysregulation, neurodevelopmental defects, and colitis (1); neural tube defect (45); Compton-North congenital myopathy (1); congenital myopathy 4A (2); congenital fibrosis of the extraocular muscles (12); bladder exstrophy-epispadias-cloacal exstrophy complex (1); cleft palate-lateral synechia syndrome (1); multiple congenital anomalies-hypotonia-seizures syndrome (4); nonsyndromic congenital nail disorder (4); caudal regression syndrome (2); autosomal dominant congenital deafness with onychodystrophy (1); arthrogryposis multiplex congenita (59); lethal congenital glycogen storage disease of heart (3); congenital amegakaryocytic thrombocytopenia (2); developmental and epileptic encephalopathy 117 (1); congenital hypotrichosis with juvenile macular dystrophy (1); congenital mirror movement disorder (5); palmoplantar keratoderma and congenital alopecia 1 (1); congenital leptin deficiency (1); epidermolysis bullosa with congenital localized absence of skin and deformity of nails (1); large congenital melanocytic nevus (3); congenital contractural arachnodactyly (1); congenital sucrase-isomaltase deficiency (1); congenital lactase deficiency (1); cryptophthalmia (5); congenital bilateral absence of vas deferens (2); MLS syndrome (4); severe congenital encephalopathy due to MECP2 mutation (1); congenital megabladder (1); blepharophimosis (6); Klippel-Feil syndrome (4); imperforate anus (20); hypospadias (26); gastroschisis (5); polydactyly (39); congenital toxoplasmosis (1)
